Compound: beclomethasone
Species: Homo sapiens
Database: DSigDB
Evidence: PubChem bioassay activity

Targets (6):
- AR (androgen receptor): Ratio Potency (uM) 0.0119856 uM; Potency 0.012 uM; Potency 0.0126 uM; Potency 0.0473 uM
- CFTR (CF transmembrane conductance regulator)
- HIF1A (hypoxia inducible factor 1 subunit alpha): Potency 1.0 uM
- IL1B (interleukin 1 beta)
- NFE2L2 (NFE2 like bZIP transcription factor 2): Potency 0.0146 uM; Potency 0.0164 uM
- NR3C1 (nuclear receptor subfamily 3 group C member 1): Ratio Potency (uM) 0.0330007 uM; Potency 0.0355 uM
